Elevated expression in Basal keratinocytes (cell type)
Homo sapiens, Human Protein Atlas

Genes (289):
- TRPV3: (cell type enhanced, 20.8 nCPM)
- HBEGF: (cell type enhanced, 191.8 nCPM)
- BCL10: (cell type enhanced, 214.1 nCPM)
- CASP14 (caspase 14): (cell type enhanced, 11.2 nCPM)
- CYP27B1: (cell type enhanced, 4.1 nCPM)
- CLCA2 (chloride channel accessory 2): (cell type enhanced, 124.1 nCPM)
- KRT75: (cell type enhanced, 3.4 nCPM)
- S100A2: (cell type enhanced, 10840.8 nCPM)
- IGFL3: (cell type enhanced, 1.5 nCPM)
- NIPAL4: (cell type enhanced, 29.0 nCPM)
- BMP2: (cell type enhanced, 141.7 nCPM)
- ARID5B: (cell type enhanced, 1080.7 nCPM)
- FSCN1: (cell type enhanced, 189.1 nCPM)
- MPZL2: (cell type enhanced, 313.2 nCPM)
- ENSG00000259132: (cell type enhanced, 12.8 nCPM)
- DSG1: (group enriched, 335.3 nCPM)
- TMEM237: (cell type enhanced, 77.7 nCPM)
- TNFRSF18: (cell type enhanced, 123.2 nCPM)
- ADRB2: (cell type enhanced, 326.3 nCPM)
- HOXC13: (cell type enhanced, 1.2 nCPM)
- TLCD3A: (cell type enhanced, 57.0 nCPM)
- GABRQ: (cell type enhanced, 5.9 nCPM)
- GPNMB: (cell type enhanced, 316.4 nCPM)
- NPPC: (cell type enhanced, 18.1 nCPM)
- SLC35F2: (cell type enhanced, 96.1 nCPM)
- NHLH2: (cell type enhanced, 4.3 nCPM)
- KRT15 (keratin 15): (cell type enhanced, 2280.7 nCPM)
- EEF1AKMT4: (cell type enhanced, 3.5 nCPM)
- AREG: (cell type enhanced, 3209.8 nCPM)
- SH2D5: (cell type enhanced, 3.9 nCPM)
- TICRR (TOPBP1 interacting checkpoint and replication regulator): (cell type enhanced, 10.8 nCPM)
- EFNB1: (cell type enhanced, 112.0 nCPM)
- TRIM29: (cell type enhanced, 435.0 nCPM)
- DEPDC7: (cell type enhanced, 38.6 nCPM)
- POSTN: (cell type enhanced, 226.5 nCPM)
- CYP24A1: (cell type enhanced, 48.3 nCPM)
- VSIG10L2: (cell type enhanced, 16.4 nCPM)
- ENSG00000289724: (cell type enhanced, 7.3 nCPM)
- XG: (cell type enhanced, 42.8 nCPM)
- ARL4D: (cell type enhanced, 154.6 nCPM)
- TSLP: (cell type enhanced, 43.3 nCPM)
- TNFRSF12A: (cell type enhanced, 436.7 nCPM)
- GDPD2: (cell type enhanced, 46.2 nCPM)
- PRNP: (cell type enhanced, 343.1 nCPM)
- NEFL: (cell type enhanced, 24.5 nCPM)
- KREMEN2: (cell type enhanced, 14.1 nCPM)
- BNC1: (cell type enhanced, 118.7 nCPM)
- RPL41: (cell type enhanced, 3166.5 nCPM)
- HRAS: (cell type enhanced, 65.6 nCPM)
- HOXC12: (cell type enhanced, 1.1 nCPM)
- MIB2: (cell type enhanced, 126.4 nCPM)
- WDR43: (cell type enhanced, 296.2 nCPM)
- IL20RB: (cell type enhanced, 102.4 nCPM)
- MAPKBP1: (cell type enhanced, 256.6 nCPM)
- DRAP1: (cell type enhanced, 601.0 nCPM)
- CCN1 (cellular communication network factor 1): (cell type enhanced, 603.1 nCPM)
- NDRG1: (cell type enhanced, 360.2 nCPM)
- PNLIPRP3: (cell type enhanced, 9.8 nCPM)
- TENT5B (terminal nucleotidyltransferase 5B): (cell type enhanced, 100.2 nCPM)
- DUSP7: (cell type enhanced, 97.8 nCPM)
- MED30: (cell type enhanced, 130.6 nCPM)
- CLEC2A: (group enriched, 26.1 nCPM)
- ZFP36L2: (cell type enhanced, 1314.4 nCPM)
- SNAI2: (cell type enhanced, 121.1 nCPM)
- ZBED2: (cell type enhanced, 11.8 nCPM)
- DSG4: (cell type enhanced, 3.6 nCPM)
- CDHR1: (cell type enhanced, 66.7 nCPM)
- CDH13: (cell type enhanced, 363.9 nCPM)
- KLK8: (cell type enhanced, 40.9 nCPM)
- NHSL1: (cell type enhanced, 454.1 nCPM)
- CCL27: (group enriched, 4.8 nCPM)
- KLC3: (cell type enhanced, 119.6 nCPM)
- SERPINB2: (cell type enhanced, 94.8 nCPM)
- BDKRB1 (bradykinin receptor B1): (cell type enhanced, 36.6 nCPM)
- ANXA8: (cell type enhanced, 57.0 nCPM)
- H1-1: (cell type enhanced, 29.3 nCPM)
- NXPH4: (cell type enhanced, 11.6 nCPM)
- NFKBIA: (cell type enhanced, 2777.8 nCPM)
- ADORA2B: (cell type enhanced, 81.9 nCPM)
- IRX2: (cell type enhanced, 154.8 nCPM)
- AKR1C1: (cell type enhanced, 195.1 nCPM)
- LCE1C: (group enriched, 11.2 nCPM)
- KRT17: (cell type enhanced, 2277.6 nCPM)
- PLEK2 (pleckstrin 2): (cell type enhanced, 125.3 nCPM)
- FJX1: (cell type enhanced, 25.1 nCPM)
- DSG3: (group enriched, 1104.5 nCPM)
- HR: (cell type enhanced, 27.9 nCPM)
- GSDMC: (cell type enhanced, 4.5 nCPM)
- GADD45A: (cell type enhanced, 635.6 nCPM)
- GSTM1 (glutathione S-transferase mu 1): (cell type enhanced, 7.5 nCPM)
- IFFO2 (intermediate filament family orphan 2): (cell type enhanced, 260.5 nCPM)
- WNT10A: (cell type enhanced, 27.4 nCPM)
- SLC38A5: (cell type enhanced, 33.7 nCPM)
- OLFM2 (olfactomedin 2): (cell type enhanced, 140.0 nCPM)
- IRX4: (cell type enhanced, 56.0 nCPM)
- RRP9: (cell type enhanced, 57.9 nCPM)
- CA12: (cell type enhanced, 429.0 nCPM)
- PRRX2: (cell type enhanced, 29.2 nCPM)
- TUBB2A (tubulin beta 2A class IIa): (cell type enhanced, 244.0 nCPM)
- ERRFI1: (cell type enhanced, 1275.1 nCPM)
- ARSI: (cell type enhanced, 17.5 nCPM)
- FGFBP1: (cell type enhanced, 892.8 nCPM)
- GJB5: (cell type enhanced, 51.5 nCPM)
- SOWAHC: (cell type enhanced, 147.8 nCPM)
- GJA1: (cell type enhanced, 182.5 nCPM)
- WNT16: (cell type enhanced, 8.4 nCPM)
- SOX15 (SRY-box transcription factor 15): (cell type enhanced, 188.2 nCPM)
- PSMD9: (cell type enhanced, 15.0 nCPM)
- CXCL14: (cell type enhanced, 3039.6 nCPM)
- RNF227: (cell type enhanced, 31.7 nCPM)
- CDCA4 (cell division cycle associated 4): (cell type enhanced, 58.5 nCPM)
- BARD1: (cell type enhanced, 148.4 nCPM)
- ISL2: (cell type enhanced, 6.2 nCPM)
- PPP1R14C: (cell type enhanced, 369.8 nCPM)
- POU3F1 (POU class 3 homeobox 1): (cell type enhanced, 25.4 nCPM)
- UBALD1: (cell type enhanced, 99.1 nCPM)
- WFDC5: (group enriched, 46.0 nCPM)
- FZD10 (frizzled class receptor 10): (cell type enhanced, 6.7 nCPM)
- ENSG00000289700: (cell type enhanced, 23.1 nCPM)
- COCH (cochlin): (cell type enhanced, 100.0 nCPM)
- ARHGEF35: (cell type enhanced, 5.7 nCPM)
- HEPHL1: (cell type enhanced, 37.6 nCPM)
- PFDN2: (cell type enhanced, 494.5 nCPM)
- AKR1B10: (cell type enhanced, 226.2 nCPM)
- AJUBA: (cell type enhanced, 1.9 nCPM)
- SERPINB5: (cell type enhanced, 963.4 nCPM)
- B4GALNT3: (cell type enhanced, 348.1 nCPM)
- SYT8: (cell type enhanced, 80.8 nCPM)
- TFAP2C: (cell type enhanced, 127.9 nCPM)
- TIMM8A: (cell type enhanced, 78.0 nCPM)
- ALDH3A1: (cell type enhanced, 427.0 nCPM)
- RNF126 (ring finger protein 126): (cell type enhanced, 143.8 nCPM)
- BTG1: (cell type enhanced, 1805.7 nCPM)
- SLC10A6: (cell type enhanced, 51.0 nCPM)
- WNT7B: (cell type enhanced, 34.6 nCPM)
- MXRA5 (matrix remodeling associated 5): (cell type enhanced, 26.2 nCPM)
- FOSL1: (cell type enhanced, 527.0 nCPM)
- KRT5: (group enriched, 7750.0 nCPM)
- CAV2 (caveolin 2): (cell type enhanced, 417.3 nCPM)
- AQP3: (cell type enhanced, 1612.8 nCPM)
- FGFR3: (cell type enhanced, 111.5 nCPM)
- SERPINB7: (cell type enhanced, 82.8 nCPM)
- CAV1: (cell type enhanced, 1117.4 nCPM)
- DAPL1: (cell type enhanced, 208.6 nCPM)
- GPR87: (cell type enhanced, 70.6 nCPM)
- FOXN1: (cell type enhanced, 16.4 nCPM)
- EXPH5: (cell type enhanced, 272.9 nCPM)
- FOXE1: (cell type enhanced, 9.6 nCPM)
- SMIM13: (cell type enhanced, 79.0 nCPM)
- DDX21: (cell type enhanced, 574.0 nCPM)
- PERP (p53 apoptosis effector related to PMP22): (cell type enhanced, 3219.0 nCPM)
- DSC3: (cell type enhanced, 836.6 nCPM)
- ITGA2: (cell type enhanced, 493.8 nCPM)
- DEGS1: (cell type enhanced, 244.1 nCPM)
- CDCP1: (cell type enhanced, 311.3 nCPM)
- EDN1: (cell type enhanced, 170.8 nCPM)
- WNT3: (cell type enhanced, 12.1 nCPM)
- VSNL1: (cell type enhanced, 180.6 nCPM)
- SLC5A10: (cell type enhanced, 40.2 nCPM)
- ATP2B4: (cell type enhanced, 496.5 nCPM)
- WNT3A: (cell type enhanced, 7.7 nCPM)
- PLA2G4E: (cell type enhanced, 42.4 nCPM)
- PKP1: (group enriched, 307.7 nCPM)
- SIK1: (cell type enhanced, 14.5 nCPM)
- ITGA6: (cell type enhanced, 685.9 nCPM)
- TMEM271: (cell type enhanced, 4.0 nCPM)
- NDFIP2: (cell type enhanced, 404.4 nCPM)
- TP63: (cell type enhanced, 759.5 nCPM)
- DST: (cell type enhanced, 4071.0 nCPM)
- DSP: (cell type enhanced, 1933.0 nCPM)
- MMP3: (cell type enhanced, 10.0 nCPM)
- LAD1: (cell type enhanced, 38.8 nCPM)
- SFN: (group enriched, 6517.9 nCPM)
- SRD5A1: (cell type enhanced, 81.8 nCPM)
- ENSG00000254979: (cell type enhanced, 3.2 nCPM)
- NTF3: (cell type enhanced, 27.0 nCPM)
- SACK1B: (cell type enhanced, 258.9 nCPM)
- GNAI1: (cell type enhanced, 317.3 nCPM)
- NECTIN1: (cell type enhanced, 114.5 nCPM)
- SLC7A1: (cell type enhanced, 337.0 nCPM)
- RNF144B: (cell type enhanced, 705.4 nCPM)
- BBC3: (cell type enhanced, 75.9 nCPM)
- SACK1G: (cell type enhanced, 80.4 nCPM)
- TINCR: (cell type enhanced, 82.1 nCPM)
- PTGFRN (prostaglandin F2 receptor inhibitor): (cell type enhanced, 115.6 nCPM)
- PANX1: (cell type enhanced, 129.4 nCPM)
- TAF4B: (cell type enhanced, 197.6 nCPM)
- PMAIP1: (cell type enhanced, 663.3 nCPM)
- JAG2 (jagged canonical Notch ligand 2): (cell type enhanced, 31.0 nCPM)
- RAPGEFL1 (Rap guanine nucleotide exchange factor like 1): (cell type enhanced, 112.4 nCPM)
- EFNA3: (cell type enhanced, 48.0 nCPM)
- KRT31: (cell type enhanced, 7.9 nCPM)
- H2AZ1: (cell type enhanced, 1384.9 nCPM)
- EPPK1 (epiplakin 1): (cell type enhanced, 124.4 nCPM)
- SH3PXD2A: (cell type enhanced, 408.1 nCPM)
- CCER2: (cell type enriched, 38.8 nCPM)
- PITX1 (paired like homeodomain 1): (cell type enhanced, 313.2 nCPM)
- POLR1G: (cell type enhanced, 107.9 nCPM)
- LAMB4: (cell type enhanced, 100.7 nCPM)
- PARD6G: (cell type enhanced, 89.8 nCPM)
- PLP2: (cell type enhanced, 437.7 nCPM)
- BMP7: (cell type enhanced, 73.0 nCPM)
- TLX1 (T cell leukemia homeobox 1): (cell type enhanced, 1.8 nCPM)
- FRMD6: (cell type enhanced, 452.9 nCPM)
- RASSF10: (cell type enhanced, 11.4 nCPM)
- ISOC1: (cell type enhanced, 119.4 nCPM)
- NRARP: (cell type enhanced, 144.1 nCPM)
- ABCA12: (cell type enhanced, 62.2 nCPM)
- CCDC86: (cell type enhanced, 30.9 nCPM)
- TP53AIP1: (cell type enhanced, 56.4 nCPM)
- WNT4: (cell type enhanced, 33.4 nCPM)
- DSC2: (cell type enhanced, 339.0 nCPM)
- TNFRSF10A: (cell type enhanced, 58.6 nCPM)
- COL17A1 (collagen type XVII alpha 1 chain): (cell type enhanced, 1195.6 nCPM)
- ARHGEF4: (cell type enhanced, 139.9 nCPM)
- RIN1: (cell type enhanced, 20.6 nCPM)
- P3H2: (cell type enhanced, 349.4 nCPM)
- CLDN1: (cell type enhanced, 425.7 nCPM)
- CD44: (cell type enhanced, 1692.5 nCPM)
- EXT1: (cell type enhanced, 1643.6 nCPM)
- KLK5 (kallikrein related peptidase 5): (cell type enhanced, 35.1 nCPM)
- SLC25A48: (cell type enhanced, 37.4 nCPM)
- EPHB6: (cell type enhanced, 43.7 nCPM)
- CLIC1: (cell type enhanced, 179.9 nCPM)
- RPS10-NUDT3: (cell type enhanced, 25.3 nCPM)
- SIM2: (cell type enhanced, 99.7 nCPM)
- KRT16: (cell type enhanced, 2585.0 nCPM)
- KRT9: (cell type enhanced, 2.5 nCPM)
- SLC38A2: (cell type enhanced, 1107.2 nCPM)
- KLF5: (cell type enhanced, 804.1 nCPM)
- AIRIM: (cell type enhanced, 41.1 nCPM)
- PTTG1: (cell type enhanced, 253.1 nCPM)
- ASPN: (cell type enhanced, 67.5 nCPM)
- COL7A1: (cell type enhanced, 82.7 nCPM)
- BICD2: (cell type enhanced, 142.9 nCPM)
- SACK1C: (cell type enhanced, 28.7 nCPM)
- KRT14: (group enriched, 32869.7 nCPM)
- MATN4: (cell type enhanced, 4.7 nCPM)
- GAN (gigaxonin): (cell type enhanced, 247.7 nCPM)
- C6orf141: (cell type enhanced, 48.4 nCPM)
- HCAR3: (cell type enhanced, 85.9 nCPM)
- RND3: (cell type enhanced, 1448.9 nCPM)
- TFAP2A: (cell type enhanced, 133.4 nCPM)
- LRRC8E: (cell type enhanced, 13.8 nCPM)
- UCN2 (urocortin 2): (cell type enhanced, 3.2 nCPM)
- TRIM35: (cell type enhanced, 47.3 nCPM)
- IL20: (group enriched, 50.5 nCPM)
- LGALS7 (galectin 7): (group enriched, 272.9 nCPM)
- F12: (cell type enhanced, 48.9 nCPM)
- FAT2: (cell type enhanced, 86.8 nCPM)
- PNO1: (cell type enhanced, 92.3 nCPM)
- KCNK10: (cell type enhanced, 33.9 nCPM)
- OTOP3: (cell type enhanced, 5.7 nCPM)
- ADH7: (cell type enhanced, 100.0 nCPM)
- CDH3: (cell type enhanced, 297.9 nCPM)
- NKX2-3 (NK2 homeobox 3): (cell type enhanced, 5.1 nCPM)
- FAM25G: (cell type enhanced, 2.7 nCPM)
- SLC7A5: (cell type enhanced, 201.4 nCPM)
- GJA3: (cell type enhanced, 2.3 nCPM)
- CBR1: (cell type enhanced, 321.9 nCPM)
- KCNK7: (cell type enhanced, 17.7 nCPM)
- LHFPL5: (cell type enhanced, 57.9 nCPM)
- PCDH7: (cell type enhanced, 1177.1 nCPM)
- ZXDB: (cell type enhanced, 23.5 nCPM)
- LAMB3: (cell type enhanced, 294.5 nCPM)
- RGS14: (cell type enhanced, 60.3 nCPM)
- KLRF2: (cell type enhanced, 2.2 nCPM)
- F2RL1 (F2R like trypsin receptor 1): (cell type enhanced, 86.2 nCPM)
- MMP13: (cell type enhanced, 1.9 nCPM)
- NXT1: (cell type enhanced, 151.0 nCPM)
- FGD6: (cell type enhanced, 211.7 nCPM)
- AHNAK2: (cell type enhanced, 146.7 nCPM)
- PITX2: (cell type enhanced, 40.2 nCPM)
- HOXC11: (cell type enhanced, 4.3 nCPM)
- RPS19: (cell type enhanced, 10268.9 nCPM)
- HAS3: (cell type enhanced, 127.4 nCPM)
- NUDT11: (cell type enhanced, 12.7 nCPM)
- GJB3 (gap junction protein beta 3): (group enriched, 113.0 nCPM)
- NOP16: (cell type enhanced, 155.5 nCPM)
- RPLP1 (ribosomal protein lateral stalk subunit P1): (cell type enhanced, 18714.5 nCPM)
- TNS4: (cell type enhanced, 407.0 nCPM)
- DLK2: (cell type enhanced, 17.0 nCPM)
- PHLDB2: (cell type enhanced, 656.2 nCPM)
- MT4: (group enriched, 23.9 nCPM)
- BCL11B: (cell type enhanced, 132.6 nCPM)
- SACK1F (scaffolding CK1 anchoring protein F): (cell type enhanced, 88.1 nCPM)
- GCLC: (cell type enhanced, 298.6 nCPM)
- NKX1-2: (cell type enhanced, 2.1 nCPM)
- MYC: (cell type enhanced, 745.2 nCPM)
